Organism: Homo sapiens
Source: Blood transcription modules (Li and others, 2014)

Genes (12):
NBEAL2, DEAF1, TLN1, NR1H2, ARHGDIA, PRMT1, TGFB1, ILK, G6PD, NAPA, OGDH, MAP1S

Module: TBA (M192)
